Organism: Rattus norvegicus
Source: Gene Ontology annotations
Aspect: molecular function
Evidence codes: IDA direct assay

Genes annotated directly (1):
- Cygb (cytoglobin): enables, IDA PMID:11320098

GO term: fatty acid peroxidase activity
Catalysis of the reaction: 2 H2O2 + H+ + palmitate = CO2 + 3 H2O + pentadecanal.
Identifier: GO:0047888
Synonyms: fatty-acid peroxidase activity
Parent terms: is a peroxidase activity
